Organism: Xenopus tropicalis
Source: Alliance of Genome Resources disease annotations
Evidence codes: IEA electronic annotation

Associated genes (2):
- agtr1 (angiotensin II receptor type 1): implicated via orthology, IEA based on AGTR1 (Hsa)
- fxn (frataxin): implicated via orthology, IEA based on FXN (Hsa); IEA based on FXN (Hsa), Fxn (Mmu), YFH1 (Sce), fh (Dme), frh-1 (Cel)

Disease: Friedreich ataxia
An autosomal recessive disease, usually of childhood onset, characterized pathologically by degeneration of the spinocerebellar tracts, posterior columns, and to a lesser extent the corticospinal tracts. Clinical manifestations include GAIT ATAXIA, pes cavus, speech impairment, lateral curvature of spine, rhythmic head tremor, kyphoscoliosis, congestive heart failure (secondary to a cardiomyopathy), and lower extremity weakness. Most forms of this condition are associated with a mutation in a gene on chromosome 9, at band q13, which codes for the mitochondrial protein frataxin. (From Adams et al., Principles of Neurology, 6th ed, p1081; N Engl J Med 1996 Oct 17;335(16):1169-75) The severity of Friedreich ataxia associated with expansion of GAA repeats in the first intron of the frataxin gene correlates with the number of trinucleotide repeats. (From Durr et al, N Engl J Med 1996 Oct 17;335(16):1169-75)
Identifier: DOID:12705
Synonyms: Friedreich's Ataxia; Friedreich's Disease; Friedreich's Familial Ataxia; Friedreich's Hereditary Ataxia; Friedreich's hereditary ataxias; Friedreich's hereditary spinal ataxia
Parent terms: is a autosomal recessive cerebellar ataxia; is a mitochondrial metabolism disease; is a primary cerebellar degeneration
Child terms with annotated genes: Friedreich ataxia 1 (1)
